Organism: Homo sapiens
Source: miEAA, miRPathDB WikiPathways mature

microRNAs (46):
hsa-miR-125a-5p, hsa-miR-138-5p, hsa-miR-143-3p, hsa-miR-145-5p, hsa-miR-146a-5p, hsa-miR-146b-5p, hsa-miR-184, hsa-miR-185-5p, hsa-miR-193a-3p, hsa-miR-193b-3p, hsa-miR-196b-5p, hsa-miR-19a-3p, hsa-miR-19b-1-5p, hsa-miR-203a-3p, hsa-miR-206, hsa-miR-224-5p, hsa-miR-27a-5p, hsa-miR-29a-3p, hsa-miR-29b-3p, hsa-miR-29c-3p, hsa-miR-30c-5p, hsa-miR-3157-5p, hsa-miR-3191-5p, hsa-miR-326, hsa-miR-330-5p,
hsa-miR-34a-3p, hsa-miR-34a-5p, hsa-miR-34c-5p, hsa-miR-365a-3p, hsa-miR-378a-3p, hsa-miR-422a, hsa-miR-429, hsa-miR-449a, hsa-miR-451a, hsa-miR-4691-3p, hsa-miR-4758-3p, hsa-miR-494-3p, hsa-miR-512-5p, hsa-miR-518c-5p, hsa-miR-6764-3p, hsa-miR-6824-3p, hsa-miR-708-5p, hsa-miR-7112-3p, hsa-miR-744-5p, hsa-miR-7706, hsa-miR-9-3p

microRNA set: Mammary gland development pathway - Embryonic development (Stage 1 of 4)
